Relations of Homo sapiens ELOVL6 in curated interaction databases, through Pathway Commons

ELOVL6 interacts with CERS2 (BioGRID) [PMID 20937905]; HMOX1 (IntAct/BioGRID) [PMID 32296183]; LCP2 (IntAct/BioGRID) [PMID 32296183]; RTP2 (IntAct/BioGRID) [PMID 32296183]; SNRNP48 (BioGRID) [PMID 35271311]; TRIM25 (BioGRID) [PMID 29117863].